Disease: arteriovenous malformation
Species: Homo sapiens
Database: Rat Genome Database disease ontology annotations
Description: A hemangioma that is characterized by a configuration of blood vessels that shunts arterial blood directly into veins by bypassing the capillary system.
Identifier: DOID:11294
Synonyms: arteriovenous hemangioma; arteriovenous malformations; cirsoid aneurysm; racemose aneurysm; racemose angioma; racemose hemangioma
Parent terms: is a hemangioma; is a Vascular Malformations
Child terms with annotated genes: multiple cutaneous and mucosal venous malformations (2); arteriovenous malformations of the brain (22); Microcephaly-Capillary Malformation Syndrome (1); Capillary Malformation-Arteriovenous Malformation (5); Arteriovenous Fistula (15); CLAPO Syndrome (1)
Evidence codes: EXP inferred from experiment; IAGP association of genotype and phenotype; IEP expression pattern; ISO sequence orthology

Genes annotated directly (23):
- MIR34A (microRNA 34a): IEP PMID:23051042
- GNAQ (G protein subunit alpha q): IAGP from ClinVar PMID:23656586
- EPHB4 (EPH receptor B4): IAGP from ClinVar PMID:25741868
- GLMN (glomulin): IAGP PMID:11845407
- MIR10A (microRNA 10a): IEP PMID:23051042
- MAP2K1 (mitogen-activated protein kinase kinase 1): IAGP from ClinVar PMID:18632602; IAGP from ClinVar PMID:39434542
- MIR193A (microRNA 193a): IEP PMID:23051042
- NFIX (nuclear factor I X): IAGP from ClinVar PMID:25741868
- ACVRL1 (activin A receptor like type 1): ISO PMID:11062473
- GGCX (gamma-glutamyl carboxylase): IAGP from ClinVar
- ADGRV1 (adhesion G protein-coupled receptor V1): IAGP from ClinVar PMID:25741868
- RASA1 (RAS p21 protein activator 1): EXP from CTD PMID:14639529; IAGP PMID:15917201; IAGP from ClinVar PMID:39434542
- TEK (TEK receptor tyrosine kinase): susceptibility, IAGP PMID:8980225
- GLI2 (GLI family zinc finger 2): IAGP from ClinVar PMID:25741868
- PIK3CA (phosphatidylinositol-4,5-bisphosphate 3-kinase catalytic subunit alpha): IAGP from ClinVar; IAGP from ClinVar PMID:22209294
- MMP9 (matrix metallopeptidase 9): IEP PMID:16720380
- MIR210 (microRNA 210): IEP PMID:23051042
- CACNA1H (calcium voltage-gated channel subunit alpha1 H): IAGP from ClinVar PMID:25741868
- CELSR1 (cadherin EGF LAG seven-pass G-type receptor 1): IAGP from ClinVar PMID:25741868
- MAP2 (microtubule associated protein 2): ISO PMID:20873448
- MIR214 (microRNA 214): IEP PMID:23051042
- ENG (endoglin): IAGP from ClinVar PMID:12673790; ISO PMID:24520391 | susceptibility, IAGP PMID:8728706
- MIR486-1 (microRNA 486-1): IEP PMID:23051042

Further genes annotated to more specific terms (35):
ACE, ACKR1, ANGPT2, ARRB1, ARRB2, BRAF, CCNH, CDH2, COL1A1, DES, EGFR, FGF2, FLT1, GJA4, GNA14, IL17RD, IL6, KAT6A, KDR, KRAS, KRIT1, LEMD3, MAP4K4, MMP2, NLRP3,
NOS3, NOTCH4, PITPNM3, PREX2, RBP4, SARS1, STAMBP, TIMP4, VEGFA, ZFYVE16
